int3D
Caenorhabditis elegans, WormBase anatomy annotations

Intestinal cell

Identifier: WBbt:0004354
Parent terms: is a intestinal cell

Genes expressed here (11):
- cln-3.1 (Battenin): WBPaper00027030
- cpr-1 (Gut-specific cysteine proteinase): WBPaper00003232
- elt-2 (Transcription factor elt-2): WBPaper00003129
- F53H8.3 (Major facilitator superfamily (MFS) profile domain-containing protein): WBPaper00005281
- ges-1 (Gut esterase 1): WBPaper00040986
- hcp-3 (Histone H3-like centromeric protein hcp-3): uncertain, WBPaper00005281
- nhr-79 (Nuclear hormone receptor family member nhr-79;Nuclear receptor domain-containing protein): WBPaper00005281
- odd-1 (Protein odd-skipped-related 1)
- R144.3 (C2H2-type domain-containing protein): WBPaper00040986
- rpl-5 (Large ribosomal subunit protein uL18): WBPaper00005281
- srh-2 (G protein-coupled receptor;Serpentine Receptor, class H): WBPaper00002197
